Curated gene-disease associations, DisGeNET
Organism: Homo sapiens

ASPERGER SYNDROME, X-LINKED, SUSCEPTIBILITY TO, 2 (finding): NLGN4X
ASTHMA-RELATED TRAITS, SUSCEPTIBILITY TO, 1: PTGDR
ASTHMA-RELATED TRAITS, SUSCEPTIBILITY TO, 2: NPSR1
ASTHMA-RELATED TRAITS, SUSCEPTIBILITY TO, 5: IRAK3
ASTHMA-RELATED TRAITS, SUSCEPTIBILITY TO, 7: CHI3L1
ATAXIA AND POLYNEUROPATHY, ADULT-ONSET: ATP6
ATAXIA, COMBINED CEREBELLAR AND PERIPHERAL, WITH HEARING LOSS AND DIABETES MELLITUS: DNAJC3
ATAXIA, EARLY-ONSET, WITH OCULOMOTOR APRAXIA AND HYPOALBUMINEMIA: APTX, MRE11
ATAXIA, FATAL X-LINKED, WITH DEAFNESS AND LOSS OF VISION: PRPS1
ATAXIA, SENSORY, AUTOSOMAL DOMINANT: RNF170
ATAXIA, SPASTIC, 1, AUTOSOMAL DOMINANT: VAMP1
ATAXIA, SPASTIC, 2, AUTOSOMAL RECESSIVE (disorder): KIF1C
ATAXIA-OCULOMOTOR APRAXIA 3: PIK3R5
ATAXIA-OCULOMOTOR APRAXIA 4: PNKP
ATAXIA-TELANGIECTASIA-LIKE DISORDER: MRE11, PCNA
ATAXIA-TELANGIECTASIA-LIKE DISORDER 2: PCNA
ATRIAL FIBRILLATION, FAMILIAL, 10: SCN5A
ATRIAL FIBRILLATION, FAMILIAL, 11: GJA5
ATRIAL FIBRILLATION, FAMILIAL, 12: ABCC9
ATRIAL FIBRILLATION, FAMILIAL, 13: SCN1B
ATRIAL FIBRILLATION, FAMILIAL, 14: SCN2B
ATRIAL FIBRILLATION, FAMILIAL, 15: NUP155
ATRIAL FIBRILLATION, FAMILIAL, 18: MYL4
ATRIAL FIBRILLATION, FAMILIAL, 9: KCNJ2
ATRIAL SEPTAL DEFECT 1: TRIP12, MYT1L, GABRQ
ATRIAL SEPTAL DEFECT 7 WITH OR WITHOUT ATRIOVENTRICULAR CONDUCTION DEFECTS: NKX2-5
ATRIAL SEPTAL DEFECT 8: CITED2
ATRIAL SEPTAL DEFECT 9: GATA6
ATRIAL STANDSTILL 1: GJA5, SCN5A
ATRIAL STANDSTILL 2: NPPA
ATRICHIA WITH PAPULAR LESIONS: HR
ATRIOVENTRICULAR CANAL DEFECT: GATA4, GATA6, GJA1
ATRIOVENTRICULAR SEPTAL DEFECT 3: GJA1
ATRIOVENTRICULAR SEPTAL DEFECT 4: GATA4
ATRIOVENTRICULAR SEPTAL DEFECT 5: GATA6
ATRIOVENTRICULAR SEPTAL DEFECT, SUSCEPTIBILITY TO, 2: CRELD1
ATTENTION DEFICIT-HYPERACTIVITY DISORDER, SUSCEPTIBILITY TO, 7: TPH2
ATYPICAL MYCOBACTERIOSIS, FAMILIAL, X-LINKED 1 (disorder): IKBKG, ADAM17
AU-KLINE SYNDROME: HNRNPK
AUDITORY NEUROPATHY AND OPTIC ATROPHY: FDXR
